# RPS2

Organism: Homo sapiens
Source: miEAA, miRTarBase mature

microRNAs (25):
- hsa-miR-1250-5p
- hsa-miR-330-3p
- hsa-miR-18a-3p
- hsa-miR-186-5p
- hsa-miR-423-5p
- hsa-miR-99b-5p
- hsa-miR-125a-5p
- hsa-miR-361-5p
- hsa-miR-423-3p
- hsa-miR-3943
- hsa-miR-16-5p
- hsa-miR-222-3p
- hsa-miR-22-3p
- hsa-miR-34a-5p
- hsa-miR-615-3p
- hsa-miR-331-3p
- hsa-miR-328-3p
- hsa-miR-361-3p
- hsa-miR-324-5p
- hsa-miR-196a-5p
- hsa-miR-940
- hsa-miR-1301-3p
- hsa-miR-455-3p
- hsa-miR-760
- hsa-miR-25-5p
